Organism: Mus musculus
Source: Alliance of Genome Resources disease annotations
Evidence codes: IEA electronic annotation

Associated genes (1):
- Hlcs: implicated via orthology, IEA based on HLCS (Hsa)

Disease: holocarboxylase synthetase deficiency
A multiple carboxylase deficiency that involves a deficiency in holocarboxylase synthetase.
Identifier: DOID:859
Synonyms: biotin-(propionyl-CoA-carboxylase) ligase deficiency; Early Onset Biotin Responsive Multiple Carboxylase Deficiency; Early Onset Combined Carboxylase Deficiency; HLCS Deficiencies; HLCS Deficiency; Holocarboxylase Synthetase Deficiencies
Parent terms: is a multiple carboxylase deficiency
